myosin V binding
Homo sapiens, Harmonizome dataset GO Molecular Function Annotations 2025

Interacting selectively and non-covalently with a class V myosin; myosin V is a dimeric molecule involved in intracellular transport. (Gene Ontology, GO_0031489)

Link: http://amigo.geneontology.org/amigo/term/GO:0031489
Set type: molecular function
Association: gene-molecular function associations from curated gene annotations
Measurement: association by literature curation

Genes (15):
RAB3A, RAB3C, RAB27B, RAB6A, NPC1L1, RAB8A, RAB6B, RAB14, RAB11A, RAB39B, RAB25, RAB43, RAB3D, RAB10, RAB3B
